Organism: Homo sapiens
Source: Harmonizome dataset Pathway Commons Protein-Protein Interactions
Set type: interacting protein
Association: protein-protein associations from low-throughput or high-throughput protein-protein interaction data
Measurement: association by data aggregation

Genes (123):
- SMN2 (survival of motor neuron 2, centromeric)
- TTC27 (tetratricopeptide repeat domain 27)
- BAG2 (BAG cochaperone 2)
- POLR2A (RNA polymerase II subunit A)
- AIFM1 (apoptosis inducing factor mitochondria associated 1)
- CPT1A (carnitine palmitoyltransferase 1A)
- SEC16A (SEC16 homolog A, endoplasmic reticulum export factor)
- HDAC11 (histone deacetylase 11)
- ATP2A3 (ATPase sarcoplasmic/endoplasmic reticulum Ca2+ transporting 3)
- ZNF326 (zinc finger protein 326)
- CEBPZ (CCAAT enhancer binding protein zeta)
- GEMIN4 (gem nuclear organelle associated protein 4)
- ETV5 (ETS variant transcription factor 5)
- PAXBP1 (PAX3 and PAX7 binding protein 1)
- HEATR1 (HEAT repeat containing 1)
- SRRM2 (serine/arginine repetitive matrix 2)
- RBM34 (RNA binding motif protein 34)
- ATG2B (autophagy related 2B)
- CCT4 (chaperonin containing TCP1 subunit 4)
- RB1 (RB transcriptional corepressor 1)
- YBX2 (Y-box binding protein 2)
- SF3B2 (splicing factor 3b subunit 2)
- TTF2 (transcription termination factor 2)
- CAD (carbamoyl-phosphate synthetase 2, aspartate transcarbamylase, and dihydroorotase)
- AKAP8 (A-kinase anchoring protein 8)
- H1-10 (H1.10 linker histone)
- DNAJB6 (DnaJ heat shock protein family (Hsp40) member B6)
- SON (SON DNA and RNA binding protein)
- DNAJA3 (DnaJ heat shock protein family (Hsp40) member A3)
- NOP56 (NOP56 ribonucleoprotein)
- PPAN (peter pan homolog)
- BCLAF1 (BCL2 associated transcription factor 1)
- WRNIP1 (WRN helicase interacting protein 1)
- ACIN1 (apoptotic chromatin condensation inducer 1)
- GCN1 (GCN1 activator of EIF2AK4)
- DNAJB11 (DnaJ heat shock protein family (Hsp40) member B11)
- ADNP (activity dependent neuroprotector homeobox)
- RBM14 (RNA binding motif protein 14)
- OBI1 (ORC ubiquitin ligase 1)
- NDUFA10 (NADH:ubiquinone oxidoreductase subunit A10)
- HHIP (hedgehog interacting protein)
- PRKDC (protein kinase, DNA-activated, catalytic subunit)
- PML (PML nuclear body scaffold)
- WDR36 (WD repeat domain 36)
- HUWE1 (HECT, UBA and WWE domain containing E3 ubiquitin protein ligase 1)
- ZMYM2 (zinc finger MYM-type containing 2)
- SMC1A (structural maintenance of chromosomes 1A)
- IK (IK cytokine)
- POLR2B (RNA polymerase II subunit B)
- UTP18 (UTP18 small subunit processome component)
- YBX3 (Y-box binding protein 3)
- TFIP11 (tuftelin interacting protein 11)
- IKZF1 (IKAROS family zinc finger 1)
- BDH1 (3-hydroxybutyrate dehydrogenase 1)
- PDCD11 (programmed cell death 11)
- DDX27 (DEAD-box helicase 27)
- DDX20 (DEAD-box helicase 20)
- ATAD2 (ATPase family AAA domain containing 2)
- DNTTIP2 (deoxynucleotidyltransferase terminal interacting protein 2)
- NUP133 (nucleoporin 133)
- STAG1 (STAG1 cohesin complex component)
- ERLIN2 (ER lipid raft associated 2)
- HSD17B12 (hydroxysteroid 17-beta dehydrogenase 12)
- SMC3 (structural maintenance of chromosomes 3)
- EBNA1BP2 (EBNA1 binding protein 2)
- DNAJA1 (DnaJ heat shock protein family (Hsp40) member A1)
- CALU (calumenin)
- ZFR (zinc finger RNA binding protein)
- RBM28 (RNA binding motif protein 28)
- DICER1 (dicer 1, ribonuclease III)
- SYNE2 (spectrin repeat containing nuclear envelope protein 2)
- UTP6 (UTP6 small subunit processome component)
- PNN (pinin, desmosome associated protein)
- MAIP1 (matrix AAA peptidase interacting protein 1)
- RCN1 (reticulocalbin 1)
- RIF1 (replication timing regulatory factor 1)
- THRAP3 (thyroid hormone receptor associated protein 3)
- UTP14A (UTP14A small subunit processome component)
- MCCC2 (methylcrotonyl-CoA carboxylase subunit 2)
- RBM22 (RNA binding motif protein 22)
- DKC1 (dyskerin pseudouridine synthase 1)
- YLPM1 (YLP motif containing 1)
- CLPB (ClpB family mitochondrial disaggregase)
- BAZ1B (bromodomain adjacent to zinc finger domain 1B)
- SUGT1 (SGT1 assembly cochaperone of MIS12 kinetochore complex)
- PPP6R3 (protein phosphatase 6 regulatory subunit 3)
- NUP85 (nucleoporin 85)
- SLC25A42 (solute carrier family 25 member 42)
- DNAJA2 (DnaJ heat shock protein family (Hsp40) member A2)
- AGPS (alkylglycerone phosphate synthase)
- PRPF6 (pre-mRNA processing factor 6)
- RRP12 (ribosomal RNA processing 12 homolog)
- GEMIN2 (gem nuclear organelle associated protein 2)
- H3C2 (H3 clustered histone 2)
- KDM1A (lysine demethylase 1A)
- XAB2 (XPA binding protein 2)
- RCOR2 (REST corepressor 2)
- MSH6 (mutS homolog 6)
- NUP153 (nucleoporin 153)
- DNAJB2 (DnaJ heat shock protein family (Hsp40) member B2)
- CCT3 (chaperonin containing TCP1 subunit 3)
- MDN1 (midasin AAA ATPase 1)
- PHIP (PHIP subunit of CUL4-Ring ligase complex)
- SMC4 (structural maintenance of chromosomes 4)
- WDR33 (WD repeat domain 33)
- NUP93 (nucleoporin 93)
- GCFC2 (GC-rich sequence DNA-binding factor 2)
- WDR74 (WD repeat domain 74)
- SF3A1 (splicing factor 3a subunit 1)
- UBR5 (ubiquitin protein ligase E3 component n-recognin 5)
- AKAP8L (A-kinase anchoring protein 8 like)
- MYCBP2 (MYC binding protein 2)
- NUP98 (nucleoporin 98 and 96 precursor)
- SNW1 (SNW domain containing 1)
- UTP4 (UTP4 small subunit processome component)
- MLF2 (myeloid leukemia factor 2)
- IGF2BP3 (insulin like growth factor 2 mRNA binding protein 3)
- PPP6R1 (protein phosphatase 6 regulatory subunit 1)
- NOP2 (NOP2 nucleolar protein)
- RCN2 (reticulocalbin 2)
- PES1 (pescadillo ribosomal biogenesis factor 1)
- RUNX1 (RUNX family transcription factor 1)
- HJURP (Holliday junction recognition protein)

Gene list: RBM12B-AS1
RBM12B antisense RNA 1.  (NCBI Entrez Gene Database, 55472)
Link: http://www.ncbi.nlm.nih.gov/gene/55472
